Organism: Sus scrofa
Source: Gene Ontology annotations
Aspect: biological process
Evidence codes: IBA biological aspect of ancestor; IEA electronic annotation

Genes annotated directly (1):
- RFK (riboflavin kinase): involved in, IEA; IBA

GO term: FMN biosynthetic process
The chemical reactions and pathways resulting in the formation of FMN, the oxidized form of flavin mononucleotide (riboflavin 5'-(dihydrogen phosphate)), which acts as a coenzyme for a number of oxidative enzymes including NADH dehydrogenase.
Identifier: GO:0009398
Synonyms: FMN anabolism; FMN biosynthesis; FMN formation; FMN synthesis
Parent terms: is a ribonucleoside monophosphate biosynthetic process; is a ribonucleotide biosynthetic process; is a flavin-containing compound biosynthetic process; is a FMN metabolic process
